Disease: lissencephaly 6
Species: Homo sapiens
Database: Rat Genome Database disease ontology annotations
Description: A microlissencephaly characterized by severe microcephaly, developmental delay, lissencephaly, pachygyria, and hypoplasia of the corpus callosum that has material basis in homozygous or compound heterozygous mutation in the KATNB1 gene on chromosome 16q21.
Identifier: DOID:0112236
Synonyms: KATNB1-RELATED CONDITION; LIS6; lissencephaly 6 with microcephaly
Parent terms: is a autosomal recessive disease; is a microlissencephaly; is a microcephaly
Evidence codes: IAGP association of genotype and phenotype

Genes annotated directly (1):
- KATNB1 (katanin regulatory subunit B1): IAGP from ClinVar; IAGP from OMIM; IAGP from ClinVar PMID:25521378; 2 more
